Organism: Caenorhabditis elegans
Source: WormEnrichr library GO Biological Process AutoRIF
Set type: genes linked to the term through PubMed papers that mention both

Genes (14):
nhx-2, skn-1, mec-10, nra-2, pbo-4, mec-6, oxi-1, ent-1, nlp-7, cup-4, pept-1, unc-8, mec-4, deg-1

Gene list: sodium ion homeostasis (GO:0055078)
